Organism: Mus musculus
Source: miEAA, GO Annotations indirect mature

microRNAs (21):
mmu-miR-1199-5p mmu-miR-3089-5p mmu-miR-10b-5p mmu-miR-1946a mmu-miR-665-3p mmu-miR-339-5p mmu-miR-706 mmu-miR-431-5p mmu-miR-694 mmu-miR-124-3p mmu-miR-10a-5p mmu-miR-1195 mmu-miR-1192 mmu-miR-546 mmu-miR-804 mmu-miR-709 mmu-miR-3082-5p mmu-miR-495-3p mmu-miR-669e-5p mmu-miR-149-5p mmu-miR-5126

microRNA set: UDP-glucosyltransferase activity (GO:0035251)
